granulocyte colony-stimulating factor receptor binding
Mus musculus, Gene Ontology annotations

Binding to a granulocyte colony-stimulating factor receptor.

Identifier: GO:0005130
Synonyms: G-CSF receptor ligand; GC-SF receptor ligand; granulocyte colony stimulating factor receptor binding
Parent terms: is a cytokine receptor binding; is a growth factor receptor binding
Aspect: molecular function
Evidence codes: IBA biological aspect of ancestor; IPI physical interaction

Genes annotated directly (2):
- Ceacam1 (CEA cell adhesion molecule 1): enables, IPI with Csf3r PMID:21029969
- Csf3 (colony stimulating factor 3 (granulocyte)): enables, IPI with Csf3 (has input Csf3) PMID:2158861; IBA
